Organism: Homo sapiens
Source: Gene Ontology annotations
Aspect: molecular function
Evidence codes: IDA direct assay; IEA electronic annotation; IEP expression pattern; IMP mutant phenotype; IPI physical interaction; TAS traceable author statement

Genes annotated directly (19):
- IFIT5 (interferon induced protein with tetratricopeptide repeats 5): enables, IDA PMID:25092312
- PNPT1 (polyribonucleotide nucleotidyltransferase 1): enables, IDA PMID:18083836
- MSI2 (musashi RNA binding protein 2): enables, IEA
- RBMS3 (RNA binding motif single stranded interacting protein 3): enables, IDA PMID:10675610
- KHDRBS2 (KH RNA binding domain containing, signal transduction associated 2): enables, IEA
- DIS3L2 (DIS3 like 3'-5' exoribonuclease 2): enables, IDA PMID:24141620; IEA
- SSB (small RNA binding exonuclease protection factor La): enables, IMP PMID:12842046; IPI with ChEBI:8758 PMID:12842046; IMP PMID:15004549; IMP PMID:16387655
- PABPC1: enables, IDA PMID:21984414
- HNRNPH1 (heterogeneous nuclear ribonucleoprotein H1): enables, TAS PMID:7499401
- FMR1 (fragile X messenger ribonucleoprotein 1): enables, IEP PMID:10496225; IDA PMID:24204304; IDA PMID:7688265; IDA PMID:8156595
- PABPC4: enables, IDA PMID:8524242
- MSI1 (musashi RNA binding protein 1): enables, IEA
- DAZAP1 (DAZ associated protein 1): enables, IMP PMID:10857750
- KHDRBS1 (KH RNA binding domain containing, signal transduction associated 1): enables, IDA PMID:21984414
- ATXN1 (ataxin 1): enables, IDA PMID:11136710
- PATL1 (PAT1 homolog 1, processing body mRNA decay factor): enables, IDA PMID:20826699
- RBM11 (RNA binding motif protein 11): enables, IDA PMID:21984414; IEA
- HNRNPC (heterogeneous nuclear ribonucleoprotein C): enables, IDA PMID:16010978
- MCRS1 (microspherule protein 1): enables, IDA PMID:16571602

GO term: poly(U) RNA binding
Binding to a sequence of uracil residues in an RNA molecule.
Identifier: GO:0008266
Synonyms: poly(U) binding
Parent terms: is a poly-pyrimidine tract binding
